# regulation of chylomicron remodeling

Organism: Bos taurus
Source: Gene Ontology annotations
Aspect: biological process
Evidence codes: IEA electronic annotation

Any process that modulates the rate, frequency, or extent of chylomicron remodeling. Chylomicron remodeling is the acquisition, loss or modification of a protein or lipid within a chylomicron, including the hydrolysis of triglyceride by lipoprotein lipase and the subsequent loss of free fatty acid.

Genes annotated directly (2):
- ANGPTL4 (angiopoietin like 4): involved in, IEA
- ANGPTL3 (angiopoietin like 3): involved in, IEA

Identifier: GO:0090318
Synonyms: regulation of chylomicron remodelling
Parent terms: is a regulation of cellular component organization; is a regulation of multicellular organismal process
Regulates: regulates chylomicron remodeling
